SOX12 (Homo sapiens): relations recorded in MSigDB transcription factor motif sets

SOX12 has its expression controlled by CREB1; EGR1; ESR1; ESRRA; FOXF2; FOXO3; GATA1; GATA3; GTF3A; MAX; MAZ; MYC; MYCN; MYOD1; POU1F1; POU2F1; REPIN1; SP1; SREBF1; TAL1; TCF3; TCF4; TFAP4; TFCP2; ZEB1.
SOX12 has its expression controlled by ZIC2.